Relations of Homo sapiens CLCC1 in curated interaction databases, through Pathway Commons

CLCC1 interacts with AGTR1 (BioGRID) [PMID 26186194]; ALK (IntAct/BioGRID) [PMID 35384245]; AMTN (BioGRID) [PMID 33961781]; ANPEP (BioGRID) [PMID 34709727]; APOA1 (IntAct) [PMID 33060197, 33845483]; ARF6 (BioGRID) [PMID 34079125]; ARHGEF1 (IntAct/BioGRID) [PMID 32203420]; ATG2A (IntAct) [PMID 31412244]; ATG9A (BioGRID) [PMID 34369648]; ATP2A1 (BioGRID) [PMID 34079125]; B3GAT1 (BioGRID) [PMID 34079125]; BCAP31 (BioGRID) [PMID 34079125]; C9orf78 (BioGRID) [PMID 35241646]; CA9 (BioGRID) [PMID 28692057]; CALR3 (BioGRID) [PMID 34079125]; CALU (BioGRID) [PMID 34079125]; CANX (IntAct/BioGRID) [PMID 29568061, 35271311]; CCDC47 (BioGRID) [PMID 35271311]; CCDC6 (BioGRID) [PMID 35384245]; CDC42 (BioGRID) [PMID 31871319]; CFTR (IntAct) [PMID 36012204]; CIAO1 (BioGRID) [PMID 37689310]; CKAP4 (BioGRID) [PMID 34079125]; CLEC4D (BioGRID) [PMID 34709727]; CLEC4E (BioGRID) [PMID 34709727].
CLCC1 interacts with COMTD1 (BioGRID) [PMID 33961781]; COX15 (IntAct/BioGRID) [PMID 29128334]; CTSL (BioGRID) [PMID 34709727]; CUL3 (IntAct/BioGRID) [PMID 21145461]; CXADR (BioGRID) [PMID 34079125]; CYP2C9 (BioGRID) [PMID 34079125]; DAZAP2 (IntAct/BioGRID) [PMID 28514442, 33961781]; DERL1 (BioGRID) [PMID 34079125]; DHFR2 (BioGRID) [PMID 34079125]; DNAJB11 (BioGRID) [PMID 33957083]; DNAJB12 (BioGRID) [PMID 33957083]; DNAJC1 (BioGRID) [PMID 33957083]; DNAJC16 (BioGRID) [PMID 33957083]; DNAJC22 (BioGRID) [PMID 33957083]; DNAJC25 (BioGRID) [PMID 33957083]; DNAJC3 (BioGRID) [PMID 33957083]; DNAJC30 (BioGRID) [PMID 33957083]; DPP4 (BioGRID) [PMID 34709727]; DYNC1LI2 (BioGRID) [PMID 28718761]; EGFR (IntAct/BioGRID) [PMID 35384245]; ELOVL5 (BioGRID) [PMID 34079125]; EMD (BioGRID) [PMID 34079125]; EPHA5 (IntAct/BioGRID) [PMID 35384245]; EPHA8 (IntAct/BioGRID) [PMID 35384245]; ERBB2 (IntAct/BioGRID) [PMID 35384245].
CLCC1 interacts with ERGIC1 (BioGRID) [PMID 34079125]; ERGIC2 (BioGRID) [PMID 34079125]; EVC2 (IntAct/BioGRID) [PMID 26638075]; FGFR1 (IntAct/BioGRID) [PMID 35384245]; FIS1 (BioGRID) [PMID 32877691]; FKBP8 (BioGRID) [PMID 32877691]; FLT4 (IntAct/BioGRID) [PMID 35384245]; FURIN (BioGRID) [PMID 34709727]; GABRE (BioGRID) [PMID 26186194]; GJA1 (BioGRID) [PMID 34079125]; GJD3 (BioGRID) [PMID 34079125]; GMCL1 (IntAct/BioGRID) [PMID 28514442, 33961781]; HAX1 (BioGRID) [PMID 32877691]; HNRNPL (BioGRID) [PMID 28611215]; HRAS (IntAct) [PMID 30194290]; HSD17B11 (BioGRID) [PMID 34079125]; HSD3B7 (BioGRID) [PMID 34079125]; HSPA1A (BioGRID) [PMID 32687490]; HSPA1B (BioGRID) [PMID 32687490]; HSPA7 (BioGRID) [PMID 32687490]; IGF1R (IntAct/BioGRID) [PMID 35384245]; INSR (IntAct/BioGRID) [PMID 35384245]; INSRR (IntAct/BioGRID) [PMID 35384245]; KRAS (IntAct/BioGRID) [PMID 30194290, 34079125]; LAMP1 (IntAct/BioGRID) [PMID 29568061, 34079125].
CLCC1 interacts with LAMP2 (BioGRID) [PMID 34079125]; LAMP3 (BioGRID) [PMID 34079125]; LMAN1 (BioGRID) [PMID 34079125]; LMBR1L (BioGRID) [PMID 31073040]; LNPK (BioGRID) [PMID 34079125]; LRRC59 (BioGRID) [PMID 34079125]; MARCHF5 (BioGRID) [PMID 32877691]; MARCKS (BioGRID) [PMID 34079125]; MTNAP1 (BioGRID) [PMID 32877691]; MUSK (IntAct/BioGRID) [PMID 35384245]; MYLK4 (IntAct/BioGRID) [PMID 32707033]; NF2 (BioGRID) [PMID 26549023]; NPC1 (BioGRID) [PMID 33144569]; NRAS (IntAct/BioGRID) [PMID 30194290]; NTRK1 (IntAct/BioGRID) [PMID 35384245]; NTRK3 (IntAct/BioGRID) [PMID 35384245]; NUP155 (BioGRID) [PMID 34079125]; OCIAD1 (BioGRID) [PMID 32877691]; OGT (BioGRID) [PMID 32994395]; OTULINL (BioGRID) [PMID 31056421]; PANX1 (BioGRID) [PMID 34079125]; PCM1 (BioGRID) [PMID 35384245]; PDGFRA (IntAct/BioGRID) [PMID 35384245]; PDIA4 (BioGRID) [PMID 34079125]; PIGBOS1 (IntAct) [PMID 31653868].
CLCC1 interacts with PLD3 (BioGRID) [PMID 35007762]; PLGRKT (IntAct) [PMID 29568061]; PLSCR1 (IntAct/BioGRID) [PMID 28514442, 33961781]; PRKACA (BioGRID) [PMID 33957083]; PSMA5 (BioGRID) [PMID 34831298]; PTEN (BioGRID) [PMID 32249768]; PTPN1 (BioGRID) [PMID 32877691]; PTPRG (IntAct/BioGRID) [PMID 28514442]; PTPRN2 (IntAct/BioGRID) [PMID 27880917]; PTRH2 (BioGRID) [PMID 29568061]; PXMP2 (BioGRID) [PMID 34079125]; RAB11A (BioGRID) [PMID 34079125]; RAB35 (BioGRID) [PMID 34079125]; RAB3B (BioGRID) [PMID 34079125]; RAB4A (BioGRID) [PMID 34079125]; RAB5A (BioGRID) [PMID 34079125]; RAB5C (BioGRID) [PMID 34079125]; RAB7A (BioGRID) [PMID 34432599]; RAB9A (IntAct/BioGRID) [PMID 29568061, 34079125]; RAC1 (BioGRID) [PMID 31871319]; RAC2 (BioGRID) [PMID 31871319]; RAC3 (BioGRID) [PMID 31871319]; REEP5 (BioGRID) [PMID 34079125]; RET (IntAct/BioGRID) [PMID 35384245]; RHBDD1 (BioGRID) [PMID 31177093, 36857408].
CLCC1 interacts with RHBDF2 (BioGRID) [PMID 31177093]; RHOA (BioGRID) [PMID 31871319]; RHOC (BioGRID) [PMID 31871319]; RHOD (BioGRID) [PMID 31871319]; RHOG (BioGRID) [PMID 31871319]; RHOT2 (BioGRID) [PMID 32877691]; RIGI (BioGRID) [PMID 32513696]; RMDN3 (BioGRID) [PMID 32877691]; RNASE13 (BioGRID) [PMID 26186194]; RND2 (BioGRID) [PMID 31871319]; RNF4 (BioGRID) [PMID 29180619]; ROR2 (IntAct/BioGRID) [PMID 35384245]; ROS1 (IntAct/BioGRID) [PMID 35384245]; RPN1 (BioGRID) [PMID 34079125]; RPN2 (BioGRID) [PMID 34079125]; SAR1A (BioGRID) [PMID 35844135]; SEC61B (BioGRID) [PMID 32788342, 34079125]; SEC62 (BioGRID) [PMID 34079125]; SEC63 (BioGRID) [PMID 33957083]; SEMA7A (IntAct/BioGRID) [PMID 28514442, 33961781]; SLC15A3 (IntAct/BioGRID) [PMID 30833792]; SLC25A46 (BioGRID) [PMID 32877691]; SPCS1 (BioGRID) [PMID 33961781]; SPNS3 (IntAct/BioGRID) [PMID 26186194, 28514442, 33961781]; SSR1 (BioGRID) [PMID 34079125].
CLCC1 interacts with ST7 (BioGRID) [PMID 29395067]; STIM1 (BioGRID) [PMID 34079125]; STT3B (IntAct) [PMID 35384245]; STX4 (BioGRID) [PMID 34079125]; STX6 (BioGRID) [PMID 34079125]; STX7 (BioGRID) [PMID 34079125]; STYK1 (IntAct/BioGRID) [PMID 35384245]; SYNE3 (BioGRID) [PMID 34079125]; SYVN1 (BioGRID) [PMID 31056421]; TBCE (IntAct/BioGRID) [PMID 28514442, 33961781]; TCTN1 (IntAct/BioGRID) [PMID 26638075]; TCTN2 (IntAct/BioGRID) [PMID 26638075]; TCTN3 (IntAct/BioGRID) [PMID 26638075]; TGOLN2 (BioGRID) [PMID 35696571]; TMA16 (BioGRID) [PMID 33961781]; TMBIM6 (IntAct/BioGRID) [PMID 28514442]; TMEM17 (IntAct/BioGRID) [PMID 26638075]; TMEM216 (IntAct/BioGRID) [PMID 26638075]; TMEM30A (BioGRID) [PMID 26186194]; TMPO (BioGRID) [PMID 34079125]; TMPRSS11B (BioGRID) [PMID 34709727]; TMPRSS2 (BioGRID) [PMID 34709727]; TMT1A (BioGRID) [PMID 34079125]; TPT1 (IntAct) [PMID 27607350]; TPTE (IntAct/BioGRID) [PMID 27880917].
CLCC1 interacts with TRIM67 (BioGRID) [PMID 36215168]; TSPAN15 (IntAct/BioGRID) [PMID 28514442]; TTYH1 (BioGRID) [PMID 33961781]; TYRO3 (BioGRID) [PMID 35384245]; UBR1 (IntAct/BioGRID) [PMID 28514442, 33961781]; UBR2 (BioGRID) [PMID 25582440]; UNC93B1 (IntAct/BioGRID) [PMID 30833792]; VAPA (BioGRID) [PMID 34079125]; VAV3 (IntAct/BioGRID) [PMID 32203420]; VDAC1 (IntAct/BioGRID) [PMID 29128334]; ZACN (BioGRID) [PMID 26186194]; ZNF684 (BioGRID) [PMID 33961781]; ZRANB1 (BioGRID) [PMID 35944360].